microRNA set: NONMMUG017179
Species: Mus musculus
Database: miEAA, NPInter precursor

microRNAs (2):
mmu-mir-27b mmu-mir-27a
